Organism: Homo sapiens
Source: DisGeNET, all sources
Class: Congenital Abnormality

Score 0.3 or more (1):
EXOC3L2

Score 0.1 to 0.3 (58):
- GATA3 (GATA binding protein 3)
- SALL1 (spalt like transcription factor 1)
- MBTPS2 (membrane bound transcription factor peptidase, site 2)
- EYA1 (EYA transcriptional coactivator and phosphatase 1)
- PAX2 (paired box 2)
- CEP55 (centrosomal protein 55)
- DYNC2H1 (dynein cytoplasmic 2 heavy chain 1)
- FKTN (fukutin)
- GLI3 (GLI family zinc finger 3)
- GNAO1 (G protein subunit alpha o1)
- ITGA6 (integrin subunit alpha 6)
- ITGB4 (integrin subunit beta 4)
- KCNA1 (potassium voltage-gated channel subfamily A member 1)
- NDUFB8 (NADH:ubiquinone oxidoreductase subunit B8)
- NDUFS2 (NADH:ubiquinone oxidoreductase core subunit S2)
- NEUROD2 (neuronal differentiation 2)
- PBX1 (PBX homeobox 1)
- PLEC (plectin)
- SCN2A (sodium voltage-gated channel alpha subunit 2)
- SIX1 (SIX homeobox 1)
- CDKL5 (cyclin dependent kinase like 5)
- STXBP1 (syntaxin binding protein 1)
- SURF1 (SURF1 cytochrome c oxidase assembly factor)
- TBX1 (T-box transcription factor 1)
- ZNF148 (zinc finger protein 148)
- USP9X (ubiquitin specific peptidase 9 X-linked)
- ITGA8 (integrin subunit alpha 8)
- CASK (calcium/calmodulin dependent serine protein kinase)
- TP63 (tumor protein p63)
- PIGQ (phosphatidylinositol glycan anchor biosynthesis class Q)
- TBX18 (T-box transcription factor 18)
- LARGE1 (LARGE xylosyl- and glucuronyltransferase 1)
- IFT140 (intraflagellar transport 140)
- KIAA0586 (KIAA0586)
- SCO2 (synthesis of cytochrome C oxidase 2)
- COQ7 (coenzyme Q7, hydroxylase)
- POMT1 (protein O-mannosyltransferase 1)
- SDCCAG8 (SHH signaling and ciliogenesis regulator SDCCAG8)
- PNKP (polynucleotide kinase 3'-phosphatase)
- PIGN (phosphatidylinositol glycan anchor biosynthesis class N)
- NDUFAF3 (NADH:ubiquinone oxidoreductase complex assembly factor 3)
- NPHP3 (nephrocystin 3)
- POMT2 (protein O-mannosyltransferase 2)
- PIGP (phosphatidylinositol glycan anchor biosynthesis class P)
- RMND1 (required for meiotic nuclear division 1 homolog)
- PIEZO2 (piezo type mechanosensitive ion channel component 2)
- CPLANE1 (ciliogenesis and planar polarity effector complex subunit 1)
- FKRP (fukutin related protein)
- SLC25A22 (solute carrier family 25 member 22)
- CSPP1 (centrosome and spindle pole associated protein 1)
- GREB1L (GREB1 like retinoic acid receptor coactivator)
- BICC1 (BicC family RNA binding protein 1)
- TRIM8 (tripartite motif containing 8)
- PLVAP (plasmalemma vesicle associated protein)
- SHANK3 (SH3 and multiple ankyrin repeat domains 3)
- SIX5 (SIX homeobox 5)
- SIK1 (salt inducible kinase 1)
- ARX (aristaless related homeobox)

Score below 0.1, mostly text-mined (36):
- BMP4 (bone morphogenetic protein 4)
- BMP7 (bone morphogenetic protein 7)
- CTNNB1 (catenin beta 1)
- MMP7 (matrix metallopeptidase 7)
- JAG1 (jagged canonical Notch ligand 1)
- APC (APC regulator of Wnt signaling pathway)
- BRAF (B-Raf proto-oncogene, serine/threonine kinase)
- DACH1 (dachshund family transcription factor 1)
- GPC3 (glypican 3)
- NR3C1 (nuclear receptor subfamily 3 group C member 1)
- HGF (hepatocyte growth factor)
- HPT (hypoparathyroidism)
- HSP90AA1 (heat shock protein 90 alpha family class A member 1)
- IFNG (interferon gamma)
- LHX1 (LIM homeobox 1)
- LMX1B (LIM homeobox transcription factor 1 beta)
- MET (MET proto-oncogene, receptor tyrosine kinase)
- MIP (major intrinsic protein of lens fiber)
- CITED1 (Cbp/p300 interacting transactivator with ED-rich tail 1)
- NOTCH2 (notch receptor 2)
- PKD1 (polycystin 1, transient receptor potential channel interacting)
- RET (ret proto-oncogene)
- SLC2A4 (solute carrier family 2 member 4)
- TCF21 (transcription factor 21)
- TGFB1 (transforming growth factor beta 1)
- KDM6A (lysine demethylase 6A)
- FIBP (FGF1 intracellular binding protein)
- RAPGEF5 (Rap guanine nucleotide exchange factor 5)
- SIX2 (SIX homeobox 2)
- TBC1D1 (TBC1 domain family member 1)
- BNC2 (basonuclin zinc finger protein 2)
- CDCA8 (cell division cycle associated 8)
- QRSL1 (glutaminyl-tRNA amidotransferase subunit QRSL1)
- SRGAP1 (SLIT-ROBO Rho GTPase activating protein 1)
- WDR19 (WD repeat domain 19)
- UPF3B (UPF3B regulator of nonsense mediated mRNA decay)

Disease: Renal dysplasia
UMLS: C3536714
